SHOX2 (SHOX homeobox 2)
Homo sapiens, ChEA3 tissue library, muscle

Content: genes co-expressed with the factor in samples of this tissue

Co-expressed genes (300):
MPP3, IGSF9, ALDOC, GRXCR2, COL23A1, CPNE5, USH1C, ADAM11, TSPEAR, KLF2P3, MYBPHL, GOLGA8A, GJA5, ADD3, FOXA1, SLC39A6, CRISP3, KLK2, CMTM1, TBC1D3L, MT3, SERPINI1, PDCD6IP, MATCAP1, SPDEF,
CFAP97, UFM1, SACM1L, KCNK2, TMEM263, CACNA1G, CYMP, PLCB2, GOLM2, VSNL1, NR2F2, CSNK1G3, ATP11C, SMIM10, ADAM23, PRPF40A, ZDHHC13, MTDH, UBP1, TMX3, FADS1, OSBPL8, C5orf15, SGPP1, TTC14,
CUL4B, RNF207, C4B_2, RP11-717K11.2, CYP51A1, SNX6, RP11-34P13.15, ERP44, CAPRIN2, AC011290.5, MTND2P5, WDFY1, IFT80, TRGV9, RYK, SPART, TMTC3, PNCK, MOV10, LIMA1, LCN12, CDK19, SEC31A, FAM111A, ERO1A,
DDR2, ATP2C1, MYO1B, DRD1, DPY19L1, TNFAIP8, TRAM1, MSMO1, FGF2, RDH11, RP4-733B9.1, ZNF182, CDK20, ANKRD36BP1, C1orf116, SLC39A9, SLC35B3, STX12, ADORA2A, ADSS2, FAM3C, FAS, ELOVL5, HIF1A, SPIN3,
LRRC26, SCNN1D, NAB1, KLF17P2, ARPC5, STT3A, LRRCC1, BCAT1, TWF1, RP2, CFAP77, ACSL4, AHR, DPY19L2P4, ZMPSTE24, MTMR2, RP11-463D19.2, RGS7BP, ADCY5, TMED2, RASSF8, PRRX1, KCNQ3, PDE1C, NCOA7,
RP3-468K18.6, PPP1R21, PRNP, MICB, SAMD12, MBOAT2, CALU, ARGLU1, TMOD3, ZNF300, SLC71A1, CD46, FAM204CP, MARCKS, ETAA1, C1GALT1C1, PROCR, SLC25A43, DIMT1, SUZ12, LIPA, SLC9B2, TMEM176A, CD164, GLIPR1,
MORF4L1P7, HSD17B12, CGREF1, SEPTIN10, DNAJC1, BBS7, SLC71A2, TESC, REEP3, RP11-566K19.5, THSD4, RP11-195C7.3, ARHGAP33, C6orf62, SMURF2, SMARCAD1, TUBE1, AZI2, SAR1A, EIF5A2, MAP4K5, KCND2, REC114, TAF2, THOC2,
GNG12, AC018892.3, ZNF449, ADPGK, KYAT3, RAB11A, WDR11, TMEM87B, ABI1, LZTFL1, SQLE, CWH43, ZFC3H1, TOPORS, DSTNP1, RP3-393P12.1, WSB1, SNX25, LPAR1, ALDH1L2, DYRK3, MAGEE1, MSANTD2, RP11-65B7.2, ATP11B,
TRIQK, PRKAA1, UBLCP1, CEP290, JRKL, STX6, COL16A1, RAP1B, CEP120, FAF2, PRRC1, RAB8B, GABBR1, TRPC1, RBBP9, NECAP1, SLC30A1, ZFP69, PTX3, NRBP2, SNX14, SPTLC1, LCA5, GOPC, VEPH1,
ARFIP1, DAB2, B2M, KDELR2, IKBIP, SSR1, INSIG1, TMEM39A, ACTR3, SRSF11, DTD2, RP11-49C9.2, SGCE, RARS1, NBPF14, RP11-392E22.9, CD2AP, EIF2S2, MTND2P16, ICAM5, KIAA0753, TMEM248, RALGPS2, SLC39A14, GNRH1,
SEMA3D, BRSK1, EDA2R, SPIN1, RAB28, PAPOLA, TULP3, AIDA, TM9SF2, FAM153A, MANEA, ARSJ, PGRMC1, ZNF155, DOCK7, ALCAM, SS18, CYP4F62P, SEPTIN2, FKBP9, MGARP, LMAN1, PCYOX1L, NKX3-1, BICC1,
PCED1A, SUCO, FERMT2, STX16, CEP164, SNX7, ARL13B, FAP, ATL3, RP11-1081M5.3, GNB4, YIPF5, DSE, TMEM123, EMP3, RECQL, RAB22A, GLS, OSMR, SMIM15, AP1AR, RASA2, MEX3C, FAM76B, DCUN1D4
